Organism: Homo sapiens
Source: Gene Ontology annotations
Aspect: biological process
Evidence codes: IDA direct assay; IEA electronic annotation

Genes annotated directly (1):
- SHH (sonic hedgehog signaling molecule): involved in, IDA PMID:17227833; IEA

Further genes annotated to more specific terms (17):
- BATF (basic leucine zipper ATF-like transcription factor)
- CTSL (cathepsin L)
- FOXP3 (forkhead box P3)
- IL6 (interleukin 6)
- IL6R (interleukin 6 receptor)
- IL6ST (interleukin 6 cytokine family signal transducer)
- IRF4 (interferon regulatory factor 4)
- JAK1 (Janus kinase 1)
- LY9 (lymphocyte antigen 9)
- MTOR (mechanistic target of rapamycin kinase)
- SLAMF6 (SLAM family member 6)
- SOCS3 (suppressor of cytokine signaling 3)
- SPN (sialophorin)
- STAT3 (signal transducer and activator of transcription 3)
- TBX21 (T-box transcription factor 21)
- TOX (thymocyte selection associated high mobility group box)
- ZFPM1 (zinc finger protein, FOG family member 1)

GO term: CD4-positive or CD8-positive, alpha-beta T cell lineage commitment
The process in which an immature T cell commits to CD4-positive T cell lineage or the CD8-positive lineage of alpha-beta T cells.
Identifier: GO:0043369
Synonyms: CD4-positive or CD8-positive, alpha-beta T lymphocyte lineage commitment; CD4-positive or CD8-positive, alpha-beta T-cell lineage commitment; CD4-positive or CD8-positive, alpha-beta T-lymphocyte lineage commitment; CD4-positive/CD8-positive, alpha-beta T cell lineage commitment
Parent terms: is a T cell lineage commitment; part of positive T cell selection
Child terms with annotated genes: CD4-positive, alpha-beta T cell lineage commitment (17); CD8-positive, alpha-beta T cell lineage commitment (1)
